# proteasome-mediated ubiquitin-dependent protein catabolic process

Organism: Homo sapiens
Source: Harmonizome dataset GO Biological Process Annotations 2015
Set type: biological process

The chemical reactions and pathways resulting in the breakdown of a protein or peptide by hydrolysis of its peptide bonds, initiated by the covalent attachment of ubiquitin, and mediated by the proteasome. (Gene Ontology, GO_0043161)

Genes (274):
AGAP3, AMFR, ANAPC1, ANAPC10, ANAPC11, ANAPC2, ANAPC4, ANAPC5, ANAPC7, APC, ARRB1, ARRB2, ATXN3, ATXN3L, AURKA, AURKB, BFAR, BIRC2, BMAL1, BTRC, BUB1B, BUB3, CCNB1, CCNF, CDC16,
CDC20, CDC23, CDC26, CDC27, CDC34, CDK1, CDK2, CIT, CLOCK, CRBN, CUL1, CUL3, CUL4A, DDB1, DDIT3, DERL1, DERL2, DERL3, DNAJB9, DNAJC10, ECPAS, ECRG4, EDEM1, EDEM3, ERCC8,
ERLIN1, ERLIN2, FAF1, FBXL15, FBXL19, FBXL2, FBXL3, FBXL5, FBXL7, FBXO2, FBXO31, FBXO4, FBXO45, FBXO5, FBXO6, FBXO9, FBXW11, FBXW5, FBXW7, FBXW9, FOXRED2, FZR1, GSK3A, HECTD3, HSP90B1,
HSPA5, JKAMP, KAT5, KCTD10, KCTD13, KIF14, KLHL20, KLHL42, MAD2L1, MAN1B1, MTA1, NEDD4L, NEK2, NFE2L2, NHLRC1, NPLOC4, NSFL1C, OS9, PCBP2, PCNP, PLK1, PML, PPP2CB, PPP2R5C, PRKN,
PSMA1, PSMA2, PSMA3, PSMA4, PSMA5, PSMA6, PSMA7, PSMA8, PSMB1, PSMB10, PSMB11, PSMB2, PSMB3, PSMB4, PSMB5, PSMB6, PSMB7, PSMB8, PSMB9, PSMC1, PSMC2, PSMC3, PSMC4, PSMC5, PSMC6,
PSMD1, PSMD10, PSMD11, PSMD12, PSMD13, PSMD14, PSMD2, PSMD3, PSMD4, PSMD5, PSMD6, PSMD7, PSMD8, PSMD9, PSME1, PSME2, PSME3, PSME4, PSMF1, PTTG1, RAD23A, RAD23B, RBCK1, RBX1, RFFL,
RHBDD1, RNF103, RNF121, RNF126, RNF175, RNF187, RNF216, RNF34, RNF4, RNF5, RPS27A, SDF2L1, SEC61B, SEL1L, SELENOS, SIAH1, SIRT1, SIRT2, SKP1, SKP2, SMURF1, SPOP, SPOPL, STT3B, STUB1,
SYVN1, TBL1X, TBL1XR1, TMEM67, TNFAIP1, TOPORS, TOR1A, TRIM13, TRIM38, TRIM63, TRIM9, UBA52, UBB, UBC, UBE2A, UBE2B, UBE2C, UBE2D1, UBE2D3, UBE2E1, UBE2G2, UBE2I, UBE2J1, UBE2J2, UBE2K,
UBE2R2, UBE2S, UBE2U, UBE2W, UBE4B, UBXN1, UBXN11, UBXN2A, UBXN2B, UBXN8, UCHL1, UFD1, USP1, USP10, USP11, USP13, USP14, USP15, USP16, USP17L10, USP17L11, USP17L12, USP17L13, USP17L17, USP17L18,
USP17L19, USP17L2, USP17L20, USP17L21, USP17L22, USP17L5, USP18, USP19, USP2, USP20, USP21, USP22, USP24, USP25, USP26, USP28, USP29, USP3, USP30, USP31, USP32, USP33, USP34, USP35, USP36,
USP37, USP38, USP4, USP40, USP42, USP43, USP44, USP45, USP47, USP48, USP49, USP51, USP6, USP7, USP8, USP9X, USP9Y, VCP, WFS1, WWP1, WWP2, WWTR1, YOD1, ZNRF1

Link: http://amigo.geneontology.org/amigo/term/GO:0043161
